childhood acute lymphocytic leukemia
Mus musculus, Alliance of Genome Resources disease annotations

An acute lymphocytic leukemia occurring during childhood.

Identifier: DOID:0080144
Synonyms: childhood acute lymphoblastic leukemia; childhood ALL
Parent terms: is a childhood leukemia; is a acute lymphoblastic leukemia
Evidence codes: IEA electronic annotation

Associated genes (3):
- Tesl1 (testin LIM domain protein like 1): implicated via orthology, IEA based on TES (Hsa)
- Ctcf (CCCTC-binding factor): marker via orthology, IEA based on CTCF (Hsa)
- Tes (testin LIM domain protein): implicated via orthology, IEA based on TES (Hsa)
